Motheaten muscle fibers
Homo sapiens, Human Phenotype Ontology gene annotations

Identifier: HP:0100298
Synonyms: Motheaten muscle fibres
Parent terms: is a Abnormal muscle fiber morphology

Genes with this phenotype in their diseases (1):
- PLEC (plectin): epidermolysis bullosa simplex 5B, with muscular dystrophy (OMIM:226670, 1/1)
